GO term: response to hydroperoxide
Species: Nakaseomyces glabratus CBS 138
Database: Gene Ontology annotations
Description: Any process that results in a change in state or activity of a cell or an organism (in terms of movement, secretion, enzyme production, gene expression, etc.) as a result of a hydroperoxide stimulus. Hydroperoxides are monosubstitution products of hydrogen peroxide, HOOH.
Identifier: GO:0033194
Parent terms: is a response to oxidative stress; is a response to oxygen-containing compound
Aspect: biological process
Evidence codes: IMP mutant phenotype

Genes annotated directly (1):
- PEP1 (type I sorting receptor): acts upstream of or within, IMP PMID:38641593
